# 19118056-SuppTable5

Organism: Homo sapiens
Source: Harmonizome dataset GeneSigDB Published Gene Signatures
Set type: PubMedID
Association: gene-PubMedID associations by PubMedID of publication reporting gene signature
Measurement: association by data aggregation

Genes (52):
- ACOT8 (acyl-CoA thioesterase 8)
- ADAMTSL2 (ADAMTS like 2)
- ADRA2C (adrenoceptor alpha 2C)
- AOAH (acyloxyacyl hydrolase)
- ASAH1 (N-acylsphingosine amidohydrolase 1)
- C1QTNF3 (C1q and TNF related 3)
- CD38 (CD38 molecule)
- CD48 (CD48 molecule)
- CD53 (CD53 molecule)
- CEACAM5 (CEA cell adhesion molecule 5)
- CLEC4E (C-type lectin domain family 4 member E)
- CNIH3 (cornichon family AMPA receptor auxiliary protein 3)
- CTSF (cathepsin F)
- EAF2 (ELL associated factor 2)
- EXT2 (exostosin glycosyltransferase 2)
- FKBP9 (FKBP prolyl isomerase 9)
- GIMAP7 (GTPase, IMAP family member 7)
- GNPTAB (N-acetylglucosamine-1-phosphate transferase subunits alpha and beta)
- GPSM1 (G protein signaling modulator 1)
- GSTT2 (glutathione S-transferase theta 2 (gene/pseudogene))
- HMGCL (3-hydroxy-3-methylglutaryl-CoA lyase)
- IFI6 (interferon alpha inducible protein 6)
- IGHA1 (immunoglobulin heavy constant alpha 1)
- IGKC (immunoglobulin kappa constant)
- IGLV6-57 (immunoglobulin lambda variable 6-57)
- IL11RA (interleukin 11 receptor subunit alpha)
- KCNE3 (potassium voltage-gated channel subfamily E regulatory subunit 3)
- MUC4 (mucin 4, cell surface associated)
- NQO2 (N-ribosyldihydronicotinamide:quinone dehydrogenase 2)
- OBSL1 (obscurin like cytoskeletal adaptor 1)
- PABPC1 (poly(A) binding protein cytoplasmic 1)
- PLA2G7 (phospholipase A2 group VII)
- PLEK (pleckstrin)
- PRDM13 (PR/SET domain 13)
- PRKN (parkin RBR E3 ubiquitin protein ligase)
- PSMA6 (proteasome 20S subunit alpha 6)
- PURB (purine rich element binding protein B)
- PWWP3B (PWWP domain containing 3B)
- RASL11B (RAS like family 11 member B)
- RHOH (ras homolog family member H)
- SHROOM1 (shroom family member 1)
- SLC4A3 (solute carrier family 4 member 3)
- SNHG15 (small nucleolar RNA host gene 15)
- TAGAP (T cell activation RhoGTPase activating protein)
- TCEA2 (transcription elongation factor A2)
- TMEM74B (transmembrane protein 74B)
- TMSB4X (thymosin beta 4 X-linked)
- TPD52 (tumor protein D52)
- TRIM45 (tripartite motif containing 45)
- TRO (trophinin)
- USP51 (ubiquitin specific peptidase 51)
- WFDC10B (WAP four-disulfide core domain 10B)

Study: PMID:19118056
Link: http://genesigdb.org/genesigdb/signaturedetail.jsp?signatureId=19118056-SuppTable5
